developmental and epileptic encephalopathy 112
Homo sapiens, Rat Genome Database disease ontology annotations

A developmental and epileptic encephalopathy that is characterized by a wide range of seizure types, including focal and generalized seizures and that has material basis in heterozygous mutation in the KCNH5 gene on chromosome 14q23.

Identifier: DOID:0051084
Synonyms: DEE112; KCNH5-related disorder
Parent terms: is a autosomal dominant disease; is a developmental and epileptic encephalopathy
Evidence codes: IAGP association of genotype and phenotype

Genes annotated directly (1):
- KCNH5 (potassium voltage-gated channel subfamily H member 5): IAGP from ClinVar; IAGP from OMIM; IAGP from ClinVar PMID:23647072; 4 more
